# negative regulation of brown fat cell differentiation

Organism: Rattus norvegicus
Source: Gene Ontology annotations
Aspect: biological process
Evidence codes: IEA electronic annotation; ISO sequence orthology; ISS sequence or structural similarity

Any process that stops, prevents or reduces the frequency, rate or extent of brown fat cell differentiation.

Genes annotated directly (3):
- Flcn (folliculin): involved in, ISS; IEA; ISO
- St6gal1 (ST6 beta-galactoside alpha-2,6-sialyltransferase 1): acts upstream of or within, ISO
- Trpv4 (transient receptor potential cation channel, subfamily V, member 4): involved in, IEA; ISO

Genes annotated directly: involved in, ISO (4):
Mir128-1, Mir128-2, Pin1, Slc7a10

Identifier: GO:1903444
Synonyms: down regulation of brown adipocyte cell differentiation; down regulation of brown adipocyte differentiation; down regulation of brown fat cell differentiation; down-regulation of brown adipocyte cell differentiation; down-regulation of brown adipocyte differentiation; down-regulation of brown fat cell differentiation
Parent terms: is a negative regulation of fat cell differentiation; is a regulation of brown fat cell differentiation
Regulates: negatively regulates brown fat cell differentiation
